T Reg (id:592)
Homo sapiens, Enrichr library HuBMAP ASCT plus B augmented w RNAseq Coexpression

Set type: marker genes of a cell type
Resource: https://hubmapconsortium.github.io/ccf-asct-reporter/

Genes (102):
ACAP1, AIF1, AKNA, APOBR, ARHGAP30, ARHGAP9, BIN2, CCDC88B, CCR2, CCR5, CCR7, CD19, CD2, CD247, CD300A, CD37, CD3D, CD3E, CD4, CD40LG, CD48, CD5, CD52, CD53, CD7,
CD79A, CD79B, CEACAM21, CORO1A, CXCR3, CXorf65, CYTH4, CYTIP, DOK2, DPEP2, FCER2, FGR, FOXP3, GMFG, GNLY, HCST, ICOS, IGHD, IGHM, IKZF1, IL10RA, IL16, IL2RB, IL2RG, ITGAL,
ITGB2, ITGB7, JAK3, JAML, LCP2, LILRB2, LTB, LY86, MAP4K1, MS4A1, MYO1F, MYO1G, NAPSB, NCF1, NCF1B, NCF1C, NCF4, NCR3, NKG7, P2RY10, P2RY8, PARVG, PDCD1, PIK3R5, PLCB2,
PRF1, PSTPIP1, PTPRC, PTPRCAP, RASAL3, S1PR4, SASH3, SELL, SIRPG, SIT1, SLAMF1, SLAMF6, SNX20, SPI1, TAGAP, TBC1D10C, TBX21, TIPE2, TMC8, TRAC, TRAF3IP3, TRBC1, TRBV19, TRBV29-1, UBASH3A,
WAS, ZAP70
